GOBP_ESTABLISHMENT_OR_MAINTENANCE_OF_CYTOSKELETON_POLARITY
Homo sapiens, MSigDB 2026.2.Hs, GO biological process

establishment or maintenance of cytoskeleton polarity

Exact source: GO:0030952

Members (7):
AQP1, ARHGAP35, CAMSAP3, CKAP5, KIF2C, LMNA, PDLIM1
